Set: TYK-NU
Species: Homo sapiens
Database: Harmonizome dataset COSMIC Cell Line Gene CNV Profiles
Set type: cell line
Association: gene-cell line associations by copy number variation of gene across cell lines
Measurement: copy number variation by microarray

Low copy number (14):
APOBEC3B, APOBEC3A_B, HNRNPCL1, PRAMEF11, LOC649330, PRAMEF1, GPM6A, UGT2B28, CYP2A6, GSTT4, GSTT1, LOC391322, GSTTP2, CNTNAP3B
